microRNA set: negative regulation of lipid biosynthetic process (GO:0051055)
Species: Homo sapiens
Database: miEAA, GO Annotations mature

microRNAs (3):
- hsa-miR-1-3p
- hsa-miR-206
- hsa-miR-9-5p
